Phenotype: Curved dental root
Species: Homo sapiens
Database: Human Phenotype Ontology gene annotations
Description: A root of a tooth that is more rounded than normal.
Identifier: HP:4000104
Synonyms: Dental roots curved
Parent terms: is a Abnormal dental root morphology

Genes with this phenotype in their diseases (1):
- FAM20A (FAM20A golgi associated secretory pathway pseudokinase): amelogenesis imperfecta type 1G (OMIM:204690)
